Gene list: hsa-miR-376b
Species: Homo sapiens
Database: Harmonizome dataset TargetScan Predicted Nonconserved microRNA Targets
Link: http://www.targetscan.org/cgi-bin/targetscan/vert_70/targetscan.cgi?mirg=hsa-miR-376b
Set type: microRNA
Association: target gene-microRNA associations predicted using nonconserved miRNA seed sequences
Measurement: association by computational motif search

Genes (308):
CH25H SLC30A9 HBS1L GIMAP2 TRIM60 RFTN2 CDO1 EIF1B G6PC2 NFX1 AHSA2P CCR2 SLITRK6 TRIM22 SDHD MT2A AQR ENPP3 RAB1A ST6GALNAC3 RHBDL2 SLC46A3 CDC123 PON2 PCDHB9
DSE MEPE WDR20 IMPG2 BMP2K GINS1 ZFP82 ARL15 COXFA4L3 LILRA2 HFM1 DENND11 ZFYVE28 GLIPR1 PLPP1 ZNF548 ZNF430 CAMK2D VPS29 RGS3 HRNR NME5 DEFB132 ARMC10 NIP7
TRAPPC11 IL7 PPID TSLIG3A SERPINB9 CASP9 ZNF559 PLK4 PCSK5 WDR33 DZIP1 ZNF566 BBS7 TRPM3 ATXN10 GLE1 STK3 CFTR TDO2 FGFBP2 ATP2C1 CCDC47 PSMD10 PABPC4L MARCHF11
NAA20 ALKBH8 APC ADARB1 CCDC191 GCG PSG8 HSD11B1 VPS26A PRSS35 MIS18BP1 PUS7 PPIL3 SPEF2 SPTSSB HEPHL1 C5orf15 EIF2B1 SLC7A11 IL22RA2 CYTIP EHD4 PCNX1 CASP12 WDR17
DNAJC8 DNAI7 ZNF107 PEX1 ACSL6 CD36 SPDYE6 CD1C SLC25A16 SLC2A10 NIPA2 TRIM36 ZNF225 CHURC1-FNTB FBXO22 DQX1 MTR ATP2A2 LRP2 ZNF254 IARS2 LRRC31 FAM117B PA2G4 TSEN34
OLFM3 MTRF1 UNC5CL LRP12 THEMIS2 CYCS PAXBP1 ADAM18 GFM2 ZNF230 PPM1A GALNT7 AGO2 KCNT2 MALT1 SLC6A15 SLC25A29 FH PCDHB12 JAGN1 HGF MBD5 STK17B ELOVL7 SLC16A4
MFSD12 GMNN IFFO2 MRPL43 DNAJC25-GNG10 ELOVL2 NEK11 ZNF84 SETD7 ZNF700 TIAL1 GALNT15 ATP5MC3 MYOCD ZCCHC7 GNG10 LRIT3 SLC39A14 ZFR ABHD12B LYPD6B CUX2 SYNM LCT LIPH
KLHL36 SPDYE3 PDCD2 NSG1 DCTN5 VMA21 ERI2 TPP2 SEMA3D SORBS2 WDFY4 MTMR12 POLK SLC34A2 TMEM168 GABRG1 SERINC3 YEATS4 PGGT1B EXOC5 SORD ZNF439 RB1CC1 PSMA5 MYH15
HOMER3 ELAPOR1 ZC3H8 TNFSF13B C11orf86 PCMTD1 EFNA4 TNFAIP6 AUNIP FBXO28 TNFRSF9 KCNC2 PDE4B SLC10A1 KBTBD6 CD47 KIN TMEM229A PPP2R5A PKD2L1 TLR2 PXDC1 TCIM NEIL3 LMBR1
GAB1 UBE2A ABCA3 RGS1 METTL21A RP1 GAGE1 TGFBRAP1 LAYN RNF170 VSNL1 ANGPTL1 HELLS ABI3BP UQCC3 TSTD3P LUZP4 ST8SIA4 IL20RA FZD3 HDAC9 FAM120C TAB2 NKX3-1 FGD6
SPDYE1 SCYL3 POMT2 PAX3 DPYD TMEM100 PGAP1 SLC66A3 ZNF180 BTBD3 TM7SF3 ZNF544 TLL1 CEACAM8 LEKR1 HFE NDNF SERAC1 ZNF528 CFAP97 LYN EPHA5 VCPIP1 GNAT1 MBL2
TMEM236 RBSN PATL1 LCORL F9 PWWP2A ZNF189 ZNF615 FEM1C PKIA DCDC1 EFCAB14 POC1B SLC35G3 PRMT5 ARID1B EPAS1 NR3C1 ZNF780A NUP160 PARP11 CALCRL MOXD1 CADPS2 GABRP
AP1S3 SREK1IP1 UQCRH CEMIP2 CFLAR PCDH10 FN1 SLC17A6
